# T-Lymphocytes Regulatory

Organism: Homo sapiens
Source: miEAA, miRWalk Organs mature

microRNAs (3):
hsa-let-7i-5p, hsa-miR-21-5p, hsa-miR-155-5p
